Transcription factor: Pou4f3 (POU domain, class 4, transcription factor 3)
Species: Mus musculus
Database: TFLink, small- and large-scale evidence

Targets (1):
Myo6
